Gene list: Ouabain
Species: Homo sapiens
Database: Harmonizome dataset HMDB Metabolites of Enzymes
Link: http://www.hmdb.ca/metabolites/HMDB15224
Set type: metabolite
Association: protein-metabolite associations by manual literature curation
Measurement: association by literature curation

Genes (7):
- SLCO4C1 (solute carrier organic anion transporter family member 4C1)
- SLCO1C1 (solute carrier organic anion transporter family member 1C1)
- CYP1A1 (cytochrome P450 family 1 subfamily A member 1)
- SLCO1A2 (solute carrier organic anion transporter family member 1A2)
- ATP1A1 (ATPase Na+/K+ transporting subunit alpha 1)
- SLCO1B1 (solute carrier organic anion transporter family member 1B1)
- SLCO1B3 (solute carrier organic anion transporter family member 1B3)
